Organism: Homo sapiens
Source: Harmonizome dataset GeneRIF Biological Term Annotations
Set type: biological term
Association: gene-biological term associations from literature-supported statements describing functions of genes
Measurement: association by literature curation

Genes (9):
- CD40 (CD40 molecule)
- EGFR (epidermal growth factor receptor)
- JUN (Jun proto-oncogene, AP-1 transcription factor subunit)
- MAP3K7 (mitogen-activated protein kinase kinase kinase 7)
- MAP3K8 (mitogen-activated protein kinase kinase kinase 8)
- NFKB1 (nuclear factor kappa B subunit 1)
- TNF (tumor necrosis factor)
- TNIP2 (TNFAIP3 interacting protein 2)
- ZAP70 (zeta chain of T cell receptor associated protein kinase 70)

Gene set: tpl2
